Relations of Homo sapiens PFKFB2 in MSigDB transcription factor motif sets, through Pathway Commons

PFKFB2 has its expression controlled by JUN; SP1; TCF3.